microRNA set: actomyosin structure organization
Species: Homo sapiens
Database: miEAA, miRPathDB GO Biological process mature

microRNAs (24):
hsa-miR-130a-3p, hsa-miR-574-3p, hsa-miR-135a-5p, hsa-miR-204-5p, hsa-miR-199a-5p, hsa-miR-224-5p, hsa-miR-221-3p, hsa-miR-30c-5p, hsa-miR-135b-5p, hsa-miR-1-3p, hsa-miR-31-5p, hsa-miR-223-3p, hsa-miR-200c-3p, hsa-miR-29a-3p, hsa-miR-133a-3p, hsa-miR-6881-5p, hsa-miR-149-5p, hsa-miR-144-5p, hsa-miR-146a-5p, hsa-miR-101-3p, hsa-miR-625-3p, hsa-miR-133a-5p, hsa-miR-133b, hsa-miR-23a-3p
